GO term: microtubule bundle formation
Species: Arabidopsis thaliana
Database: Gene Ontology annotations
Description: A process that results in a parallel arrangement of microtubules.
Identifier: GO:0001578
Synonyms: microtubule bundling
Parent terms: is a microtubule cytoskeleton organization
Aspect: biological process
Evidence codes: IBA biological aspect of ancestor; IDA direct assay; IEA electronic annotation; IGI genetic interaction; IMP mutant phenotype

Genes annotated directly (10):
- BRI1 (Leucine-rich receptor-like protein kinase family protein): involved in, IEA
- EB1B (end binding protein 1B): acts upstream of or within, IGI with EB1a PMID:29945874 | involved in, IEA
- MAP65-1 (microtubule-associated proteins 65-1): acts upstream of or within, IDA PMID:15908607
- EB1a (microtubule end binding protein EB1A): acts upstream of or within, IGI with EB1B PMID:29945874 | involved in, IEA
- AT3G56900 (Transducin/WD40 repeat-like superfamily protein): involved in, IBA
- AT2G25480 (TPX2 (targeting protein for Xklp2) protein family): involved in, IBA
- AT4G32330 (TPX2 (targeting protein for Xklp2) protein family): acts upstream of or within, IMP PMID:27044753 | involved in, IBA
- WVD2 (TPX2 (targeting protein for Xklp2) protein family): acts upstream of or within, IMP PMID:17319849
- ZWI (kinesin-like calmodulin-binding protein (ZWICHEL)): involved in, IDA PMID:10623599; IDA PMID:23805258
- MAP65-4 (microtubule-associated protein 65-4): acts upstream of or within, IDA PMID:21119057
